Organism: Homo sapiens
Source: DSigDB
Evidence: ChEMBL activity

Targets (7):
- ALB (albumin)
- F2 (coagulation factor II, thrombin)
- ALPL (alkaline phosphatase, biomineralization associated): IC50 407.0 nM
- ALPG (alkaline phosphatase, germ cell): EC50 51300.0 nM
- GAA (alpha glucosidase): Potency 10000.0 nM
- KDM4E (lysine demethylase 4E): Potency 11220.2 nM
- EHMT2 (euchromatic histone lysine methyltransferase 2): Potency 3162.3 nM; Potency 10000.0 nM

Compound: (-)-Epicatechin
